cAMP-dependent protein kinase activity (GO:0004691)
Mus musculus, miEAA, GO Annotations indirect mature

microRNAs (7):
- mmu-miR-3097-3p
- mmu-miR-362-5p
- mmu-miR-425-5p
- mmu-miR-717
- mmu-miR-669g
- mmu-miR-335-3p
- mmu-miR-133a-3p
